Gene list: CD4+ Memory T cell:Lymphoid Tissue
Species: Homo sapiens
Database: Enrichr library CellMarker Augmented 2021
Set type: marker genes of a cell type
Resource: http://biocc.hrbmu.edu.cn/CellMarker/

Genes (97):
UBASH3A, CD79A, ACAP1, SLAMF1, CD247, CCR7, GNLY, ARHGAP9, IGHM, TNFRSF4, TAGAP, SIRPG, CD53, TRBV19, NKG7, NCF4, NCF1C, RASAL3, ZAP70, DPEP2, GMFG, TNFSF8, IGHD, SNX20, STAP1,
CD79B, NCF1, BIN2, GZMH, MS4A1, MAP4K1, TRBV29-1, FGR, VNN2, SIT1, JAK3, BTLA, GPR132, NCR3, CD27, RHOH, SELL, HCST, TRAC, GRAP, FCMR, CD48, SASH3, RASSF5, LTB,
GZMK, ARHGAP30, ARHGAP25, GZMM, GZMB, NCF1B, CXorf65, TRAF3IP3, CD72, CORO1A, IL16, S1PR4, TRBC1, PRF1, TMC8, LTA, PTPRCAP, JAML, TBC1D10C, PSTPIP1, CXCR3, SLAMF6, CD52, MYO1G, CYTH4,
CD37, CEACAM21, CXCR5, TBX21, PYHIN1, P2RY10, IGHV1OR15-1, CYTIP, CD5, WAS, TRBV7-2, LSP1, TRBV5-1, ITGB7, ALOX5AP, IL10RA, DOK2, CD2, ICOS, ITGAL, CD3E, IL2RG
